# cellular response to cold (GO:0070417)

Organism: Mus musculus
Source: miEAA, GO Annotations indirect mature

microRNAs (7):
mmu-miR-541-5p, mmu-miR-15a-5p, mmu-miR-425-5p, mmu-miR-30e-5p, mmu-let-7b-5p, mmu-miR-217-5p, mmu-miR-362-5p
